# phosphatidylinositol-3-phosphate binding

Organism: Arabidopsis thaliana
Source: Gene Ontology annotations
Aspect: molecular function
Evidence codes: IBA biological aspect of ancestor; IDA direct assay; IEA electronic annotation

Binding to phosphatidylinositol-3-phosphate, a derivative of phosphatidylinositol in which the inositol ring is phosphorylated at the 3' position.

Genes annotated directly (5):
- PH1 (pleckstrin homologue 1): enables, IDA PMID:11001876
- AT4G34660 (SH3 domain-containing protein): enables, IDA PMID:28584166
- D6PK (D6 protein kinase): enables, IDA PMID:27251533
- AT5G04920 (EAP30/Vps36 family protein): enables, IEA
- ROF1 (rotamase FKBP 1): enables, IDA PMID:23133621

Genes annotated directly: enables, IBA (6):
- ATG18C (autophagy-like protein)
- ATG2
- ATG18B (autophagy 18 B-like protein)
- G18E (autophagy-related protein 18E)
- ATG18D (autophagy 18 D-like protein)
- AtATG18a (Transducin/WD40 repeat-like superfamily protein)

Shown not to apply (1):
- ATPI4K ALPHA (Phosphatidylinositol 3- and 4-kinase family protein): enables, IDA PMID:9712908

Identifier: GO:0032266
Synonyms: phosphatidylinositol 3-phosphate binding; PtdIns-3-P binding
Parent terms: is a phosphatidylinositol phosphate binding
